Gene set: right pulmonary isomerism
Species: Mus musculus (genes given as human orthologs)
Database: Harmonizome dataset MPO Gene-Phenotype Associations
Description: anomaly in the asymmetry of the lung such that the lobes on both the left and right side have the morphology normally seen on the right side of the body (Mammalian Phenotype Ontology, MP_0000531)
Link: http://www.informatics.jax.org/searches/Phat.cgi?id=MP:0000531
Set type: phenotype
Association: gene-phenotype associations from phenotyping studies of knockout mice
Measurement: association by various assays depending on phenotype

Genes (16):
PKD2, PITX2, ACVR2B, ATMIN, CIROZ, INVS, CFC1, CITED2, FOXJ1, ZIC3, NEK8, GDF1, DNAH11, MEGF8, PKD1L1, NODAL
